GO term: regulation of microtubule cytoskeleton organization
Species: Schizosaccharomyces pombe
Database: Gene Ontology annotations
Description: Any process that modulates the frequency, rate or extent of the formation, arrangement of constituent parts, or disassembly of cytoskeletal structures comprising microtubules and their associated proteins.
Identifier: GO:0070507
Synonyms: regulation of microtubule cytoskeleton organisation; regulation of microtubule dynamics
Parent terms: is a regulation of microtubule-based process; is a regulation of cytoskeleton organization
Regulates: regulates microtubule cytoskeleton organization
Child terms with annotated genes: regulation of microtubule polymerization or depolymerization (2); regulation of spindle organization (5)
Aspect: biological process
Evidence codes: IGI genetic interaction; IMP mutant phenotype

Genes annotated directly (7):
- asp1 (inositol hexakisphosphate kinase/inositol pyrophosphate synthase): involved in, IMP PMID:25254656
- mor2 (morphogenesis protein Mor2): involved in, IMP (happens during mitotic interphase; occurs in cytoplasm) PMID:38442865
- nak1 (PAK-like kinase Nak1): involved in, IMP (happens during mitotic interphase; occurs in cytoplasm) PMID:38442865
- orb6 (serine/threonine protein kinase Orb6): involved in, IMP (happens during mitotic interphase; occurs in cytoplasm) PMID:38442865
- pmo25 (mo25 family protein Pmo25): involved in, IMP (happens during mitotic interphase; occurs in cytoplasm) PMID:38442865
- shk1 (PAK-like kinase Shk1): involved in, IGI with skb15 PMID:11972773
- skb15 (p21-activated protein kinase inhibitor Skb15): involved in, IMP PMID:11389855

Further genes annotated to more specific terms (6):
pka1 scd1 SPOM_SPBC577.03C mal3 cut12 pim1
